GO term: lateral mesodermal cell differentiation
Species: Canis lupus familiaris
Database: Gene Ontology annotations
Description: The process in which a relatively unspecialized cell acquires the specialized features of a lateral mesoderm cell.
Identifier: GO:0048371
Synonyms: lateral mesoderm cell differentiation; lateral plate mesoderm cell differentiation; lateral plate mesodermal cell differentiation
Parent terms: is a mesodermal cell differentiation; part of lateral mesoderm formation
Aspect: biological process
Evidence codes: IEA electronic annotation

Genes annotated directly (1):
- TAF10 (TATA-box binding protein associated factor 10): involved in, IEA
